RUSC1 (Homo sapiens): relations recorded in MSigDB transcription factor motif sets

RUSC1 has its expression controlled by ATF2; ATF3; CREB1; E4F1; JUN; MYC; SMAD3; SP1; TFAP4.